PMC9699788-BMRI2022-3139123.pdf-2-KDR KDR
Homo sapiens, Enrichr library Rummagene kinases

Study: PMC9699788
Set type: gene sets mined from supplementary tables of open-access papers
Resource: https://rummagene.com/

Genes (20):
- ESR1 (estrogen receptor 1)
- PRKACA (protein kinase cAMP-activated catalytic subunit alpha)
- SRC (SRC proto-oncogene, non-receptor tyrosine kinase)
- HSP90AA4P (heat shock protein 90 alpha family class A member 4, pseudogene)
- RHOA (ras homolog family member A)
- MDM2 (MDM2 proto-oncogene)
- MAPK14 (mitogen-activated protein kinase 14)
- ELANE (elastase, neutrophil expressed)
- HSP90AA1 (heat shock protein 90 alpha family class A member 1)
- IGF1 (insulin like growth factor 1)
- PTPN11 (protein tyrosine phosphatase non-receptor type 11)
- ALB (albumin)
- IL2 (interleukin 2)
- AKT1 (AKT serine/threonine kinase 1)
- CASP3 (caspase 3)
- NOS3 (nitric oxide synthase 3)
- AR (androgen receptor)
- MMP9 (matrix metallopeptidase 9)
- EGFR (epidermal growth factor receptor)
- JAK2 (Janus kinase 2)
